# hyp2

Organism: Caenorhabditis elegans
Source: WormBase anatomy annotations

Cylindrical hypodermal syncytium in head

Genes expressed here (33):
- btbd-10 (BTB domain-containing protein): WBPaper00005281
- ccr-4 (poly(A)-specific ribonuclease): uncertain, WBPaper00027076
- cdc-42 (Cell division control protein 42 homolog): WBPaper00053971
- cki-1 (Cyclin-dependent kinase inhibitor 1): WBPaper00029059
- clh-1 (CBS domain-containing protein): WBPaper00004423
- efn-2 (Ephrin RBD domain-containing protein): WBPaper00044067
- glb-1 (Globin-like protein): uncertain, WBPaper00032254
- hpl-1 (Chromobox protein homolog hpl-1): WBPaper00028349
- lin-29 (C2H2-type domain-containing protein;Zinc finger transcription factor lin-29): WBPaper00002521
- lon-2 (LONg): uncertain, WBPaper00029002
- mec-8 (RRM domain-containing protein): uncertain, WBPaper00005568
- mlt-10 (Molting protein mlt-10): WBPaper00026763; WBPaper00036066 | enriched, WBPaper00065841
- mlt-8 (uncharacterized protein): WBPaper00026763 | enriched, WBPaper00065841
- nas-36 (Zinc metalloproteinase nas-36): WBPaper00024242
- nas-37 (Zinc metalloproteinase nas-37): WBPaper00024242
- nas-7 (Zinc metalloproteinase nas-7): enriched, WBPaper00061340; WBPaper00065841 | uncertain, WBPaper00035910
- ndg-4 (Nose resistant-to-fluoxetine protein N-terminal domain-containing protein): enriched, WBPaper00065841 | uncertain, WBPaper00003655
- nhr-17 (Nuclear Hormone Receptor family): uncertain, WBPaper00027076
- nhr-25 (Nuclear hormone receptor family member nhr-25): enriched, WBPaper00065841 | uncertain, WBPaper00004124
- nrf-6 (Nose resistant to fluoxetine protein 6): enriched, WBPaper00065841 | uncertain, WBPaper00003655
- olrn-1 (G_PROTEIN_RECEP_F1_2 domain-containing protein): uncertain, WBPaper00031175
- pnc-1 (nicotinamidase): WBPaper00045161
- qua-1 (Protein qua-1): WBPaper00026763; WBPaper00027129 | enriched, WBPaper00065841
- rncs-1 (ncRNA): WBPaper00032126
- slt-1 (Slit homolog 1 protein): enriched, WBPaper00061340 | uncertain, WBPaper00004900
- sma-1 (Spectrin beta chain): enriched, WBPaper00065841 | uncertain, WBPaper00027076
- smf-3 (NRAMP-like transporter smf-3): WBPaper00035485
- srp-2 (Serpin domain-containing protein): WBPaper00006476
- sur-5 (Acetoacetyl-CoA synthetase): WBPaper00003142
- trpa-1 (Ion transport domain-containing protein;Transient receptor potential cation channel subfamily A member 1 homolog): uncertain, WBPaper00029313
- uba-1 (E1 ubiquitin-activating enzyme): uncertain, WBPaper00027076
- unc-115 (Actin-binding lim zn-finger protein limatin involved in axon guidance): uncertain, WBPaper00003196
- vha-17 (V-type proton ATPase subunit e): WBPaper00026591

Genes expressed here: WBPaper00032329 (20):
- mir-53 (ncRNA)
- mir-46 (ncRNA)
- mir-84 (ncRNA)
- lin-4 (ncRNA)
- mir-241 (ncRNA)
- mir-238 (ncRNA)
- mir-788 (ncRNA)
- mir-47 (ncRNA)
- let-7 (ncRNA)
- mir-35 (ncRNA)
- mir-230 (ncRNA)
- mir-41 (ncRNA)
- mir-235 (ncRNA)
- mir-79 (ncRNA)
- mir-237 (ncRNA)
- mir-71 (ncRNA)
- mir-785 (ncRNA)
- mir-359 (ncRNA)
- mir-42 (ncRNA)
- mir-44 (ncRNA)

Genes expressed here: enriched, WBPaper00061340; WBPaper00065841 (91):
F10D11.6, dpy-31, Y22D7AL.6, toh-1, pqn-74, T17H7.7, lpr-6, D2030.12, B0393.5, F33A8.7, cdh-3, lon-8, B0403.5, epic-1, lact-2, C01B10.11, atf-8, bed-3, lpr-1, F46G11.2, dbd-5, brp-1, F56B3.2, spi-1, lips-7,
col-69, Y105E8A.13, dbd-14, col-113, F01D5.6, Y32G9B.1, pept-2, spp-13, K03H9.3, T19A5.3, acs-3, col-48, col-109, C35A11.2, lipl-6, srlf-1, col-34, col-14, fkb-7, K01A6.7, nas-13, F59F5.7, cutl-9, dbd-7, cuti-1,
blmp-1, hex-2, dhs-16, F39D8.3, F47E1.2, nas-30, lgc-21, W06A11.1, elf-1, pana-1, inx-12, hhat-1, W02F12.8, F45E4.5, Y18H1A.9, col-97, T03F6.4, best-8, che-14, dbd-15, dbd-8, rdy-2, F58E6.13, paqr-3, ptr-11,
H03E18.1, F53H4.3, slc-17.9, C16B8.2, T16G1.2, mboa-1, C09F5.1, R07E5.4, Y53F4B.27, F32D8.7, lips-10, daf-6, T13C2.2, pqn-35, Y71G12B.25, let-653

Genes expressed here: enriched, WBPaper00061340 (206):
abu-14, arrd-8, B0024.15, B0302.5, bcl-11, bus-18, C02G6.3, C06E4.2, C07A12.18, C08F8.6, C09F12.3, C10F3.7, C14A4.13, C18B10.6, C25E10.12, C32B5.18, C34B2.11, C34B2.9, C34C6.3, C35B1.5, C37C3.12, C38C3.6, C45E5.1, C54D10.10, C56C10.6,
ceh-27, cfh-1, cht-2, chtb-1, cky-1, col-159, col-83, cpg-19, cpn-1, cpt-4, ctg-1, cutl-10, cutl-13, cutl-16, cutl-22, cutl-25, cutl-3, cutl-6, D2024.4, dbd-10, dbd-16, dre-1, ets-4, exc-12, F09A5.3,
F09E10.6, F11E6.8, F13H10.1, F14F9.5, F19C7.2, F20D6.5, F20G2.3, F25H5.7, F26F12.8, F32A5.4, F32D8.2, F35A5.5, F40E10.5, F42A8.1, F43C1.5, F46C5.4, F49E11.2, F52C9.5, F53A10.2, F54E4.4, F57B1.6, F57H12.5, F58E6.11, F59B10.3, F59B10.4,
F59D12.2, fbxa-75, fbxb-101, fipr-8, fkh-9, frpr-10, gcy-22, glb-5, gly-3, gly-6, gly-8, gmeb-2, gna-2, gpaa-1, gpx-3, grl-14, grl-17, grl-6, gst-10, gst-31, gtnt-51, hgap-2, hhat-2, hpo-40, idpc-1,
idpp-10, ifc-2, ins-31, itm-2, K01A2.5, K01A6.6, K02G10.5, K03A11.6, K04G2.9, K06A5.3, K08D12.8, K08E5.5, K09H11.4, K11D12.13, lim-8, M153.3, M88.4, magu-4, mam-1, mam-6, mam-7, mig-39, nac-2, nhr-117, nhr-23,
nhr-55, nhr-56, nhr-61, nhr-62, nhr-67, npax-2, npr-41, osm-11, otpl-1, pad-1, pde-4, peb-1, pqn-89, prdm-14, pugs-5, R07E3.6, R09H10.6, R10H1.1, R12A1.3, R12C12.5, R13H4.7, rhgf-2, rskn-1, ser-4, smex-1,
spe-15, sqr-1, sra-4, srab-14, srd-8, srlf-15, srlf-27, srxa-8, ssna-1, str-135, str-18, str-19, strm-1, sup-1, T01C8.2, T01D1.4, T04C12.11, T04C12.8, T04G9.4, T07F12.1, T10B5.10, T23B3.2, T23F6.5, T24B8.4, T25E4.1,
T26C5.4, tag-250, trpa-2, ttr-27, ttr-33, ttr-53, txt-18, vit-1, VZK822L.2, W06F12.2, W06F12.3, wrk-1, Y106G6A.4, Y18H1A.8, Y37F4.7, Y38A10A.11, Y38H6C.16, Y38H8A.1, Y45F10A.7, Y50E8A.1, Y53H1B.2, Y54E10A.17, Y57A10A.24, Y65B4BL.6, ZC190.2,
ZC449.4, ZC449.5, ZK1128.7, ZK662.2, ZK813.6, ZK909.3

Genes expressed here: enriched, WBPaper00065841 (577):
aagr-4 abch-1 abcx-1 abf-2 abu-12 abu-13 AC3.5 acdh-1 acds-10 acn-1 acp-6 acp-7 acs-1 acs-17 adt-2 adt-3 agmo-1 alh-10 alh-3 amdh-1 atf-2 B0034.1 B0222.5 B0228.1 B0303.11
B0361.9 B0365.9 B0410.3 best-1 best-14 best-17 best-18 best-21 best-24 bus-10 bus-24 C01A2.2 C01C10.2 C02F12.5 C02F5.14 C03G6.17 C04F12.16 C05D12.1 C05D9.4 C06A12.19 C06E7.4 C06G1.1 C07E3.10 C08B6.10 C08E8.10
C08G9.2 C09D4.1 C09G9.5 C11E4.7 C11G10.1 C11H1.5 C11H1.9 C14B9.3 C15F1.2 C16B8.3 C17G10.6 C18D11.1 C18D11.6 C23H4.8 C25E10.5 C26B9.3 C27A7.5 C27B7.9 C29G2.6 C30F12.5 C30G12.4 C31C9.7 C32D5.12 C34C12.6 C34D1.4
C34F11.8 C36B7.5 C37A5.3 C39E9.7 C39E9.8 C45G7.13 C46H11.7 C47E12.9 C48E7.1 C49H3.16 C50F4.8 C52G5.2 C54E10.11 C54G4.2 C54G4.3 C55A6.12 C55A6.4 C56E10.3 cah-4 catp-1 cdh-9 ceh-30 ceh-32 ceh-37 ceh-43
ceh-6 cest-24 cest-34 cest-4 cka-1 clec-1 clec-146 clec-245 clec-246 clec-96 cnc-1 cnc-10 cnc-3 cnc-8 cnp-3 col-105 col-111 col-118 col-125 col-13 col-137 col-150 col-154 col-155 col-166
col-173 col-174 col-177 col-186 col-3 col-33 col-46 col-61 col-68 col-89 col-96 cpg-22 cpg-23 cpn-2 cpt-6 crim-1 ctl-2 ctsa-3.2 cut-4 cutl-12 cutl-17 cutl-20 cutl-21 cutl-24 cutl-28
cutl-29 cutl-4 cutl-8 cyp-13A2 cyp-13A3 cyp-13A5 cyp-14A1 cyp-25A3 cyp-29A2 cyp-34A5 cyp-34A9 cyp-42A1 cysl-3 D2023.1 dbd-17 dbd-18 dbd-19 dbd-9 dcar-1 ddo-1 ddo-3 del-6 dex-1 dhs-2 dhs-20
dhs-31 dhs-5 dpf-6 dpy-13 dpy-6 dyf-4 E04A4.3 E04F6.6 E04F6.8 eat-20 egl-20 egl-5 ent-7 epic-2 epic-3 exc-14 F01G10.9 F02C12.1 F08F3.4 F08G2.8 F10E9.12 F11C7.7 F12E12.12 F13B6.1 F13D11.4
F13D12.3 F14F9.8 F15E6.3 F17A9.5 F17H10.2 F18E9.4 F20G2.1 F21A3.3 F21A9.1 F21G4.1 F23F1.4 F28H7.8 F31F7.1 F33D11.16 F33D4.6 F35C11.6 F36F2.7 F36G9.7 F36H1.11 F36H9.5 F37C4.6 F40E3.5 F41C3.11 F41D3.9 F43G6.4
F44A2.3 F44D12.2 F44E2.4 F44F4.3 F45D3.4 F46C3.2 F46C3.6 F46C5.10 F47B10.5 F48C1.8 F48C5.2 F48D6.4 F52E1.5 F53A9.6 F53A9.7 F53A9.8 F53B3.5 F53B3.6 F54C1.1 F55A12.6 F55B11.4 F55C9.3 F55H12.4 F56A4.3 F56D3.1
F57F5.3 F57G12.2 F58E6.5 F59C6.16 F59E11.5 F59E11.6 F59E11.7 faah-1 far-3 far-4 far-7 fasn-1 fbn-1 fbxb-118 fbxb-80 fbxl-5 fcmt-1 fezf-1 fipr-13 fipr-22 fipr-23 fmo-2 fmo-4 fshr-1 fut-4
gad-3 ges-1 glt-1 gmap-2 gpa-12 gpx-5 grd-1 grd-12 grd-16 grdn-1 grh-1 grl-12 grl-18 grl-4 gst-1 gst-12 gst-2 gst-3 gst-30 gst-34 gst-35 gst-41 H10E21.4 H13N06.2 H14N18.2
H41C03.1 haao-1 haly-1 ham-1 hil-7 hmit-1.2 hpo-36 hum-4 ifa-1 ifa-4 ifb-1 igcm-1 ins-33 inx-13 inx-5 irld-6 itr-1 jud-4 K01A6.4 K02B12.6 K02C4.2 K02E11.7 K02G10.15 K07E3.4 K08B5.1
K09G1.1 K09H9.5 K09H9.8 K10D3.8 K11D9.3 K11G9.5 K12G11.6 kin-15 klf-3 klo-1 lact-1 lact-6 lec-6 lec-8 let-4 let-805 lgc-22 lgc-27 lgc-43 lgc-44 lin-26 lin-42 lin-44 lin-46 lin-48
lips-15 lips-3 lips-9 lmd-4 lon-1 lpr-3 lpr-4 lpr-5 lrp-1 ltd-1 M03E7.2 M03F4.6 M7.12 mab-7 mam-5 mam-8 mfsc-1 mlt-9 mltn-13 mltn-8 mua-3 mua-6 mup-4 nas-31 nas-33
nas-8 nas-9 ncx-1 nhr-147 nhr-153 nhr-44 nhr-53 nlp-16 nlp-27 nlp-28 nlp-29 nlp-34 nmrk-1 noah-1 noah-2 nprt-1 nspg-1 nsph-1.2 nssp-65 nssp-88 nstp-2 nsy-4 oac-29 oac-46 oat-1
pah-1 pat-12 pept-3 pgp-10 phg-1 phlp-2 pho-7 pitr-3 pmp-2 pqn-37 ptr-1 ptr-10 ptr-12 ptr-14 ptr-15 ptr-16 ptr-17 ptr-18 ptr-2 ptr-22 ptr-23 ptr-3 ptr-4 ptr-6 ptr-8
pugs-11 pugs-4 pugs-8 R02E4.3 R03A10.5 R03H10.2 R05G9R.1 R08A2.5 R09H10.1 R09H10.7 R102.11 R11D1.13 ram-5 rbm-22 rhy-1 rig-4 scav-2 sdz-33 sem-2 skpo-1 skpo-3 slc-36.5 snf-3 spig-13 spig-16
spig-17 spin-1 spp-19 sqt-3 sre-16 srsx-34 sru-27 sta-2 str-146 str-176 suro-1 svct-1 T01D3.3 T04C12.33 T04C12.7 T04F3.1 T04F8.8 T05C1.1 T06D8.10 T08B1.4 T09B9.1 T13C5.7 T14A8.2 T16G1.7 T19B10.2
T19E7.6 T20F5.4 T22D1.17 T22F3.7 T23E7.6 T24C2.5 T25B9.1 T25G12.11 T25G12.3 T26C5.3 T27A3.8 T28C12.15 T28C12.2 T28H10.2 tag-196 tba-9 ttbk-8.1 ttm-1 ttr-20 ttx-1 twk-1 twk-22 twk-33 twk-34 twk-47
txdc-12.1 txt-11 tyr-1 tyr-2 tyr-6 ugt-11 ugt-12 ugt-13 ugt-21 ugt-25 ugt-31 ugt-40 ugt-41 ugt-55 ugt-8 unc-132 uroc-1 vab-23 vab-3 vap-2 vha-12 vha-5 W01A8.6 W01C9.1 W03F9.11
W03F9.4 W08A12.2 W09G12.10 W10C8.5 wrt-6 xdh-1 Y105C5A.25 Y105C5A.8 Y105C5B.5 Y105E8B.9 Y106G6E.1 Y106G6E.3 Y113G7A.16 Y15E3A.4 Y37A1A.3 Y38H6A.5 Y39B6A.30 Y41G9A.5 Y42A5A.3 Y43C5A.3 Y45F10D.14 Y46G5A.29 Y46H3A.4 Y47D7A.11 Y47D7A.13
Y48G1BR.1 Y48G8AL.12 Y48G8AL.16 Y4C6B.2 Y54F10AM.6 Y55B1BL.1 Y57G11A.4 Y57G11C.31 Y58A7A.2 Y59E9AL.4 Y70G10A.3 Y71F9B.13 Y73B6BL.44 Y7A9A.1 Y7A9A.79 ZC443.1 zip-12 zipt-16 zipt-2.2 ZK154.1 ZK353.2 ZK669.3 ZK795.6 ZK829.1 ZK84.1
ZK930.2 ztf-16

Identifier: WBbt:0004692
Parent terms: is a hypodermal cell; is a syncytium; part of anterior hypodermis
